MEN1 mouse
Mus musculus, Enrichr library TRRUST Transcription Factors 2019

Set type: curated targets of a transcription factor
Resource: https://www.grnpedia.org/trrust/

Genes (9):
Suv39h1 Gbx2 Yap1 Hoxa9 Axin2 Ezh2 Jund Mafa Gli1
